# cytokine-mediated signaling pathway

Organism: Danio rerio
Source: Gene Ontology annotations
Aspect: biological process
Evidence codes: IBA biological aspect of ancestor; IEA electronic annotation

The series of molecular signals initiated by the binding of a cytokine to a receptor on the surface of a cell, and ending with the regulation of a downstream cellular process, e.g. transcription.

Genes annotated directly (2):
- stat4 (signal transducer and activator of transcription 4): involved in, IBA; IEA
- jak3 (Janus kinase 3 (a protein tyrosine kinase, leukocyte)): involved in, IBA; IEA

Genes annotated directly: involved in, IEA (19):
- il12ba (interleukin 12Ba)
- si:ch211-207e14.4 (si:ch211-207e14.4)
- il4r.1 (interleukin 4 receptor, tandem duplicate 1)
- il1rapl1a (interleukin 1 receptor accessory protein like 1a)
- csf1ra (colony stimulating factor 1 receptor, a)
- lifrb (LIF receptor subunit alpha b)
- il11ra (interleukin 11 receptor subunit alpha)
- il17rb (interleukin 17 receptor B)
- stat2 (signal transducer and activator of transcription 2)
- zmp:0000000936 (zmp:0000000936)
- il6r (interleukin 6 receptor)
- il1rap (interleukin 1 receptor accessory protein)
- il1rapl2 (interleukin 1 receptor accessory protein like 2)
- il12bb (interleukin 12B, b)
- il4r.2 (interleukin 4 receptor, tandem duplicate 2)
- cd44b (CD44 molecule (IN blood group) b)
- cd44a (CD44 molecule (IN blood group) a)
- il21r.2 (interleukin 21 receptor, tandem duplicate 2)
- csf1rb (colony stimulating factor 1 receptor, b)

Genes annotated directly: involved in, IBA (19):
- f3b (coagulation factor III, tissue factor b)
- irf5 (interferon regulatory factor 5)
- socs4 (suppressor of cytokine signaling 4)
- si:dkey-92i15.4 (si:dkey-92i15.4)
- il20ra (interleukin 20 receptor subunit alpha)
- socs5b (suppressor of cytokine signaling 5b)
- crfb2 (cytokine receptor family member b2)
- il2rgb (interleukin 2 receptor subunit gamma b)
- edar (ectodysplasin A receptor)
- prlrb (prolactin receptor b)
- ifngr1 (interferon gamma receptor 1)
- jak1 (Janus kinase 1)
- il21r.1 (interleukin 21 receptor, tandem duplicate 1)
- socs2 (suppressor of cytokine signaling 2)
- il16 (interleukin 16)
- si:dkeyp-75h12.7 (si:dkeyp-75h12.7)
- lifra (LIF receptor subunit alpha a)
- il2rb (interleukin 2 receptor subunit beta)
- prlra (prolactin receptor a)

Further genes annotated to more specific terms (67):
- traf2b (Tnf receptor-associated factor 2b)
- cxcr2 (C-X-C motif chemokine receptor 2)
- irak3 (interleukin 1 receptor associated kinase 3)
- ccr12b.1 (chemokine (C-C motif) receptor 12b, tandem duplicate 1)
- epob (erythropoietin b)
- kita (KIT proto-oncogene, receptor tyrosine kinase a)
- adipor1a (adiponectin receptor 1a)
- xcr1a.1 (chemokine (C motif) receptor 1a, duplicate 1)
- si:ch211-207g17.3 (si:ch211-207g17.3)
- si:cabz01093077.1 (si:cabz01093077.1)
- rxfp3.3a3 (relaxin family peptide receptor 3.3a3)
- traf3ip2l (TRAF3 interacting protein 2-like)
- stat1b (signal transducer and activator of transcription 1b)
- chuk (component of inhibitor of nuclear factor kappa B kinase complex)
- cntf (ciliary neurotrophic factor)
- rxfp3.3a2 (relaxin family peptide receptor 3.3a2)
- ccr8.1 (C-C motif chemokine receptor 8.1)
- irak1 (interleukin 1 receptor associated kinase 1)
- txndc17 (thioredoxin domain containing 17)
- epoa (erythropoietin a)
- traf2a (Tnf receptor-associated factor 2a)
- il17rd (interleukin 17 receptor D)
- il17rel (interleukin 17 receptor E like)
- il17rc (interleukin 17 receptor C)
- ccr6b (C-C motif chemokine receptor 6b)
- ikbkb (inhibitor of nuclear factor kappa B kinase subunit beta)
- lepr (leptin receptor)
- jagn1b (jagunal vesicle mediated transporter 1b)
- sh2b3 (SH2B adaptor protein 3)
- traf3ip2b (TRAF3 interacting protein 2b)
- nsmaf (neutral sphingomyelinase (N-SMase) activation associated factor)
- traf3ip2a (TRAF3 interacting protein 2a)
- kitb (KIT proto-oncogene, receptor tyrosine kinase b)
- cxcr1 (C-X-C motif chemokine receptor 1)
- ackr4b (atypical chemokine receptor 4b)
- ccr2 (C-C motif chemokine receptor 2)
- ccr12b.2 (chemokine (C-C motif) receptor 12b, tandem duplicate 2)
- ackr4a (atypical chemokine receptor 4a)
- zmp:0000001127 (zmp:0000001127)
- ifnphi3 (interferon phi 3)
- il7r (interleukin 7 receptor)
- rxfp3.2a (relaxin family peptide receptor 3.2a)
- cxcr5 (chemokine (C-X-C motif) receptor 5)
- ackr3a (atypical chemokine receptor 3a)
- il17ra1a (interleukin 17 receptor A1a)
- gpr75 (G protein-coupled receptor 75)
- cxcr3.3 (chemokine (C-X-C motif) receptor 3, tandem duplicate 3)
- cxcr3.2 (C-X-C motif chemokine receptor 3, tandem duplicate 2)
- ccr9b (C-C motif chemokine receptor 9b)
- xcr1b.1 (chemokine (C motif) receptor 1b, duplicate 1)
- jagn1a (jagunal vesicle mediated transporter 1a)
- ccr6a (C-C motif chemokine receptor 6a)
- stat3 (signal transducer and activator of transcription 3 (acute-phase response factor))
- cxcr3.1 (C-X-C motif chemokine receptor 3, tandem duplicate 1)
- cxcl8b.1 (C-X-C motif chemokine ligand 8b, tandem duplicate 1)
- wu:fl23c11 (wu:fl23c11)
- rxfp3.3a1 (relaxin family peptide receptor 3.3a1)
- tnfrsf18 (tumor necrosis factor receptor superfamily, member 18)
- tnfrsf11a (tumor necrosis factor receptor superfamily, member 11a, NFKB activator)
- ccr11.1 (chemokine (C-C motif) receptor 11.1)
- traf1 (TNF receptor-associated factor 1)
- ccr8.2 (C-C motif chemokine receptor 8.2)
- si:ch211-112c15.8 (si:ch211-112c15.8)
- ifng1r (interferon gamma related)
- xcr1b.3 (chemokine (C motif) receptor 1b, duplicate 3)
- ccr12a (chemokine (C-C motif) receptor 12a)
- ccr9a (C-C motif chemokine receptor 9a)

Identifier: GO:0019221
Synonyms: cytokine and chemokine mediated signaling pathway; cytokine mediated signalling pathway
Parent terms: is a cell surface receptor signaling pathway; part of cellular response to cytokine stimulus
Child terms with annotated genes: tumor necrosis factor-mediated signaling pathway (10); leptin-mediated signaling pathway (2); adiponectin-activated signaling pathway (1); interleukin-12-mediated signaling pathway (1); Kit signaling pathway (2); interleukin-7-mediated signaling pathway (1); macrophage colony-stimulating factor signaling pathway (2); granulocyte colony-stimulating factor signaling pathway (2); erythropoietin-mediated signaling pathway (2); interleukin-17A-mediated signaling pathway (3); chemokine-mediated signaling pathway (32); ciliary neurotrophic factor-mediated signaling pathway (1); interleukin-1-mediated signaling pathway (2); interleukin-17-mediated signaling pathway (8); interferon-mediated signaling pathway (4)
